Organism: Homo sapiens
Source: Human Protein Atlas

Genes (184):
- ABLIM3: (potential, p 3.96e-5)
- ADAMTSL2: (potential, p 9.13e-4)
- ADGRE5: (potential, p 7.31e-4)
- ADORA1: (potential, p 8.41e-4)
- AGPAT2: (potential, p 5.34e-4)
- AGPAT3: (potential, p 4.18e-4)
- AK1: (potential, p 1.44e-5)
- ALDH7A1: (potential, p 1.31e-4)
- ALPL (alkaline phosphatase, biomineralization associated): (potential, p 2.22e-4)
- ANK2: (potential, p 3.78e-4)
- ANXA11: (potential, p 3.27e-4)
- ANXA5: (potential, p 7.48e-4)
- AP5S1: (potential, p 1.76e-5)
- APCDD1L: (potential, p 6.60e-4)
- AREG (amphiregulin): (potential, p 8.29e-5)
- ARMC9: (potential, p 2.06e-4)
- ATP11A: (potential, p 8.46e-6)
- B3GNT7: (potential, p 9.69e-5)
- BMP5: (potential, p 8.96e-4)
- BRD3OS: (potential, p 8.56e-4)
- BSPRY: (potential, p 9.45e-4)
- BTD (biotinidase): (potential, p 5.26e-4)
- C11orf96: (potential, p 1.05e-4)
- C4BPA: (potential, p 9.90e-4)
- CANT1: (potential, p 7.49e-5)
- CAPN15: (potential, p 9.54e-4)
- CAV1: (potential, p 6.31e-4)
- CCDC68: (potential, p 6.83e-4)
- CCDC69: (potential, p 7.51e-5)
- CD14: (potential, p 5.06e-4)
- CD151: (potential, p 1.51e-5)
- CD47: (potential, p 9.98e-5)
- CDC25B: (potential, p 4.21e-4)
- CDC42BPB (CDC42 binding protein kinase beta): (potential, p 1.98e-4)
- CDK10: (potential, p 9.42e-4)
- CDS2 (CDP-diacylglycerol synthase 2): (potential, p 2.80e-4)
- CFAP263: (potential, p 9.94e-5)
- CH25H: (potential, p 9.73e-4)
- CHMP4C: (potential, p 9.22e-4)
- CHRDL2: (potential, p 7.18e-4)
- CLDN5: (potential, p 2.57e-5)
- CLIC3: (potential, p 3.40e-4)
- CREB3L1: (potential, p 2.25e-4)
- CST3: (potential, p 2.07e-4)
- CTSS: (potential, p 5.83e-4)
- CYBA: (potential, p 6.28e-4)
- DCBLD1: (potential, p 6.30e-4)
- DES: (potential, p 6.81e-4)
- DOCK9: (potential, p 5.79e-4)
- EDNRB: (potential, p 7.94e-4)
- EFCAB14 (EF-hand calcium binding domain 14): (potential, p 7.42e-4)
- ELMO3: (potential, p 1.22e-4)
- EMCN: (potential, p 9.88e-4)
- ENPP4: (potential, p 6.48e-4)
- EREG: (potential, p 7.21e-4)
- F10: (potential, p 4.00e-4)
- F13A1: (potential, p 3.86e-4)
- FABP6: (potential, p 9.51e-4)
- FAM178B: (potential, p 1.96e-4)
- FBXO2: (potential, p 8.82e-4)
- FGA: (potential, p 3.10e-5)
- FGG: (potential, p 1.24e-4)
- FHIT: (potential, p 1.97e-4)
- FKBP1A: (potential, p 1.91e-4)
- FLOT1: (potential, p 9.13e-4)
- FLRT3: (potential, p 1.33e-4)
- FLT4 (fms related receptor tyrosine kinase 4): (potential, p 9.96e-4)
- FOLR2: (potential, p 8.05e-4)
- FPGS: (potential, p 3.57e-4)
- FSTL3: (potential, p 2.97e-5)
- GAB2: (potential, p 5.94e-5)
- GADD45B: (potential, p 6.44e-4)
- GJA5: (potential, p 7.29e-4)
- GMIP: (potential, p 7.88e-4)
- GNB1: (potential, p 6.48e-4)
- GPR39: (potential, p 2.86e-4)
- GPRC5A: (potential, p 3.60e-4)
- GZF1: (potential, p 8.21e-4)
- HIGD1B: (potential, p 9.17e-4)
- HKDC1: (potential, p 3.73e-4)
- HSPB7 (heat shock protein family B (small) member 7): (potential, p 5.53e-5)
- ID1 (inhibitor of DNA binding 1): (potential, p 4.90e-4)
- IER5: (validated, p 3.31e-4)
- IER5L: (potential, p 3.71e-4)
- IGSF21: (potential, p 8.31e-4)
- IST1: (potential, p 7.12e-4)
- ITCH: (potential, p 1.69e-4)
- ITGA3 (integrin subunit alpha 3): (potential, p 9.31e-5)
- ITGB1: (potential, p 2.85e-4)
- JHY: (potential, p 6.10e-5)
- KATNAL1 (katanin catalytic subunit A1 like 1): (potential, p 7.64e-4)
- KIF16B: (potential, p 3.89e-4)
- KIF21B (kinesin family member 21B): (potential, p 4.48e-4)
- KLF10: (potential, p 2.82e-5)
- KLHL2 (kelch like family member 2): (potential, p 7.05e-4)
- LGI2: (potential, p 7.23e-4)
- LPCAT1: (potential, p 2.39e-4)
- LRP10: (potential, p 1.12e-4)
- MAP1LC3B (microtubule associated protein 1 light chain 3 beta): (potential, p 8.59e-5)
- MAP6: (potential, p 3.35e-4)
- MAVS: (potential, p 6.38e-4)
- MBNL2: (potential, p 1.79e-5)
- MCEMP1: (potential, p 2.08e-5)
- MEAK7: (potential, p 1.83e-4)
- MME: (potential, p 2.61e-4)
- MMRN1: (potential, p 7.62e-4)
- MPZL3: (potential, p 2.05e-5)
- MYADM: (potential, p 1.91e-4)
- MYCT1: (potential, p 3.02e-4)
- NEK6: (potential, p 4.32e-4)
- NHERF2: (potential, p 8.15e-4)
- NPTX2: (potential, p 1.25e-4)
- OCEL1: (potential, p 1.57e-5)
- PAPPA: (potential, p 2.66e-4)
- PARVA: (potential, p 8.21e-5)
- PCDH1: (potential, p 2.51e-4)
- PCDH12: (potential, p 9.57e-4)
- PHLDA2: (potential, p 5.05e-4)
- PINK1 (PTEN induced kinase 1): (potential, p 4.59e-4)
- PKNOX2: (potential, p 7.00e-4)
- PKP3: (potential, p 9.74e-4)
- PLEKHA6: (potential, p 2.50e-5)
- PON2: (potential, p 9.13e-4)
- PTGIR: (potential, p 2.01e-4)
- PTTG1IP: (potential, p 9.65e-4)
- PTX3: (potential, p 4.21e-5)
- PXN: (potential, p 4.33e-4)
- PYGB: (potential, p 7.31e-5)
- RALGAPA2: (potential, p 5.27e-4)
- RETN: (potential, p 9.72e-4)
- RGL2: (validated, p 8.42e-4)
- RHPN1: (potential, p 9.47e-4)
- RIPOR1: (potential, p 5.18e-5)
- SAMD11: (potential, p 6.81e-4)
- SBNO2: (potential, p 7.41e-4)
- SCHIP1: (potential, p 4.85e-4)
- SEC23B: (potential, p 4.93e-4)
- SERPIND1 (serpin family D member 1): (potential, p 2.39e-4)
- SERPINE1: (validated, p 1.13e-4)
- SERTAD1: (potential, p 8.86e-4)
- SGCA: (potential, p 6.21e-5)
- SHPK: (potential, p 2.45e-4)
- SIK1: (potential, p 2.25e-4)
- SIRPA: (potential, p 8.92e-4)
- SLC22A3: (potential, p 6.87e-4)
- SLC24A3: (validated, p 8.78e-4)
- SLC35F2: (potential, p 2.89e-4)
- SLFN13: (potential, p 5.57e-5)
- SMAD7: (potential, p 1.58e-4)
- SMIM22: (potential, p 7.70e-4)
- SNAI1: (potential, p 2.60e-4)
- ST6GALNAC4: (potential, p 1.82e-4)
- STK10: (potential, p 5.57e-4)
- STX1A: (potential, p 8.59e-4)
- STX7: (potential, p 1.12e-4)
- STXBP1: (potential, p 6.37e-4)
- SUSD2: (potential, p 3.81e-4)
- SYT7: (potential, p 2.25e-4)
- TBC1D1: (potential, p 9.30e-4)
- TBC1D24: (potential, p 2.82e-4)
- TCF21: (potential, p 8.20e-5)
- TINAGL1: (potential, p 6.72e-4)
- TMC7: (potential, p 8.44e-6)
- TMEM92: (potential, p 1.68e-4)
- TMX4: (potential, p 6.19e-4)
- TRADD: (potential, p 6.95e-4)
- TRAV39: (potential, p 1.47e-4)
- TREM1: (potential, p 7.14e-4)
- TRIB1: (potential, p 4.85e-6)
- TRIM5: (potential, p 2.29e-4)
- TSEN34: (potential, p 2.61e-4)
- TUSC1: (potential, p 7.96e-4)
- TXNDC11: (potential, p 6.48e-4)
- UBAC2: (potential, p 8.37e-4)
- UBE2E2: (potential, p 8.46e-4)
- ULK2: (potential, p 6.86e-4)
- UNC93B1: (potential, p 5.61e-4)
- USP43: (potential, p 4.99e-4)
- VAV2: (potential, p 8.49e-4)
- VTN: (potential, p 1.07e-5)
- WFS1: (potential, p 4.48e-4)
- ZDHHC7: (potential, p 2.43e-4)
- ZFP42: (potential, p 3.63e-4)
- ZNF415: (potential, p 7.51e-4)

Gene class: Unfavorable prognostic genes in Lung Squamous Cell Carcinoma (TCGA)
